Organism: Candida parapsilosis CDC317
Source: Gene Ontology annotations
Aspect: biological process
Evidence codes: IEA electronic annotation

Genes annotated directly (1):
- SIT4 (type 2A-related serine/threonine-protein phosphatase): acts upstream of or within, IEA

GO term: negative regulation of isopentenyl diphosphate biosynthetic process, mevalonate pathway
Any process that stops, prevents or reduces the frequency, rate or extent of isopentenyl diphosphate biosynthetic process, mevalonate pathway.
Identifier: GO:2001211
Synonyms: negative regulation of Ac-MVA pathway; negative regulation of acetate-mevalonate pathway; negative regulation of isopentenyl diphosphate anabolism, mevalonate pathway; negative regulation of isopentenyl diphosphate formation, mevalonate pathway; negative regulation of isopentenyl diphosphate synthesis, mevalonate pathway
Parent terms: is a negative regulation of nucleobase-containing compound metabolic process; is a negative regulation of small molecule metabolic process; is a negative regulation of phospholipid biosynthetic process; is a regulation of isopentenyl diphosphate biosynthetic process, mevalonate pathway
Regulates: negatively regulates isopentenyl diphosphate biosynthetic process, mevalonate pathway
